GAD Gene-Disease Associations
Organism: Homo sapiens
Source: Harmonizome
Gene-disease associations curated from genetic association studies

hyperhomocysteinemia; pre-eclampsia; pregnancy complications, hematologic: MTHFR
  disease cluster belonging to disease group metabolic (Genetic Association Database)
alzheimer's disease; als/amyotrophic lateral sclerosis: SOD1
  disease cluster belonging to disease group neurological (Genetic Association Database)
kidney neoplasms; wilms tumor: MTHFR
  disease cluster belonging to disease group cancer (Genetic Association Database)
birth weight; congenital abnormalities; heart defects, congenital; postoperative complications; syndrome: APOE
  disease cluster belonging to disease group metabolic (Genetic Association Database)
brain electrical response: SLC6A4
  disease cluster belonging to disease group neurological (Genetic Association Database)
apoplexy; atrial septal defects; brain ischemia; diabetes mellitus; heart septal defects, atrial; hypertension; intracranial thrombosis; ischemic attack, transient; stroke; transient ischemic attack: F2, F5
  disease cluster belonging to disease group cardiovascular (Genetic Association Database)
atherosclerosis, coronary; hypertriglyceridemia: APOC3
  disease cluster belonging to disease group cardiovascular (Genetic Association Database)
breast neoplasms; dna damage; lung neoplasms; mammary neoplasms; neoplasm of lung ; skin neoplasms: XRCC1
  disease cluster belonging to disease group cancer (Genetic Association Database)
brain tumor: MGMT
  greater than the expected number of abnormal rapidly proliferating cells in the brain, usually in the form of a distinct mass, occurring in a specific population in a given time period (Mammalian Phenotype Ontology, MP_0009277)
food and alcohol intake: HTR2A
  disease cluster belonging to disease group other (Genetic Association Database)
allergic conjunctivitis; asthma; conjunctivitis, allergic; dermatitis, atopic; eczema allergic; hypersensitivity; rhinitis: NOD2
  disease cluster belonging to disease group unknown (Genetic Association Database)
bone necrosis; femur head necrosis; osteonecrosis: F2, F5
  disease cluster belonging to disease group unknown (Genetic Association Database)
diabetes, type 2 myocardial infarct: PSMA6
  disease cluster belonging to disease group metabolic (Genetic Association Database)
crohn disease; granuloma; ileitis; postoperative complications; recurrence: NOD2
  disease cluster belonging to disease group immune (Genetic Association Database)
paraoxonase-1 specific activity: APOA1, APOC1, PON1
  disease cluster belonging to disease group normalvariation (Genetic Association Database)
infertility; recurrence: PTGS2
  disease cluster belonging to disease group reproduction (Genetic Association Database)
lipids; glucose; c-peptide: FABP2
  disease cluster belonging to disease group metabolic (Genetic Association Database)
asthma; pulmonary disease, chronic obstructive: CFTR, MBL2, MMP12, PLAUR, SERPINA1
  disease cluster belonging to disease group unknown (Genetic Association Database)
diabetes mellitus, insulin-dependent; diabetes mellitus, type 1; hyperglycemia: HLA-DRB1
  disease cluster belonging to disease group immune (Genetic Association Database)
brain ischemia; subarachnoid hemorrhage: APOE
  disease cluster belonging to disease group cardiovascular (Genetic Association Database)
coronary artery ectasia: HLA-DQB1, HLA-DRB1
  disease cluster belonging to disease group cardiovascular (Genetic Association Database)
fractures, spontaneous; osteoporosis; spinal fractures: ESR1
  disease cluster belonging to disease group metabolic (Genetic Association Database)
coronary artery disease; hypertrophy, left ventricular; left ventricular hypertrophy: ACE
  disease cluster belonging to disease group cardiovascular (Genetic Association Database)
diabetes mellitus, type 1; diabetes mellitus, type 2; diabetic angiopathies: CAT, IL6, PON1, SOD1, SOD2
  disease cluster belonging to disease group unknown (Genetic Association Database)
insulin resistance; metabolic syndrome x; obesity; overweight: ADIPOQ, RETN
  disease cluster belonging to disease group metabolic (Genetic Association Database)
helicobacter infections; intestinal neoplasms; stomach neoplasms: PSCA
  disease cluster belonging to disease group cancer (Genetic Association Database)
cleft lip and palate: MMP3, TGFA
  disease cluster belonging to disease group developmental (Genetic Association Database)
heart failure; myocardial ischemia: ACE, ADRB1, ADRB2, NOS2
  disease cluster belonging to disease group cardiovascular (Genetic Association Database)
inflammatory bowel disease breast cancer: ABCB1, PTGS2
  disease cluster belonging to disease group immune (Genetic Association Database)
carotid artery diseases; vascular diseases: ACE, ADD1, APOE, MTHFR, NOS3
  disease cluster belonging to disease group cardiovascular (Genetic Association Database)
